Phenotype: decreased protein localization to chromatin at chromosome arms
Species: Schizosaccharomyces pombe
Database: PomBase single-locus phenotype annotations
Description: A cell phenotype observed in the vegetative growth phase of the life cycle in which the localization of a protein to chromatin along chromosome arms is decreased.
Identifier: FYPO:0005386
Synonyms: decreased protein localisation to chromatin at chromosome arms; decreased protein localization to chromatin along chromosome arms; decreased protein localization to chromosome arms during vegetative growth; reduced protein localization to chromatin at chromosome arms
Parent terms: is a decreased protein localization to chromatin during vegetative growth

Genes whose perturbation gives this phenotype (2):
- ssl3 (cohesin loading factor Ssl3): ssl3-29 (unknown, Not assayed or wild type, microscopy) PMID:16682348
- mto1 (gamma tubulin complex linker Mto1): mto1delta (deletion, Chromatin immunoprecipitation experiment) PMID:31483748
